Compound: PD182984
Species: Homo sapiens
Database: Probes & Drugs

Targets (16):
- GABRA1 (gamma-aminobutyric acid type A receptor subunit alpha1): biochemical pActivity 4.77
- GABRA2 (gamma-aminobutyric acid type A receptor subunit alpha2): biochemical pActivity 4.77
- GABRA3 (gamma-aminobutyric acid type A receptor subunit alpha3): biochemical pActivity 4.77
- GABRA4 (gamma-aminobutyric acid type A receptor subunit alpha4): biochemical pActivity 4.77
- GABRA5 (gamma-aminobutyric acid type A receptor subunit alpha5): biochemical pActivity 4.77
- GABRA6 (gamma-aminobutyric acid type A receptor subunit alpha6): biochemical pActivity 4.77
- GABRB1 (gamma-aminobutyric acid type A receptor subunit beta1): biochemical pActivity 4.77
- GABRB2 (gamma-aminobutyric acid type A receptor subunit beta2): biochemical pActivity 4.77
- GABRB3 (gamma-aminobutyric acid type A receptor subunit beta3): biochemical pActivity 4.77
- GABRD (gamma-aminobutyric acid type A receptor subunit delta): biochemical pActivity 4.77
- GABRE (gamma-aminobutyric acid type A receptor subunit epsilon): biochemical pActivity 4.77
- GABRG1 (gamma-aminobutyric acid type A receptor subunit gamma1): biochemical pActivity 4.77
- GABRG2 (gamma-aminobutyric acid type A receptor subunit gamma2): biochemical pActivity 4.77
- GABRG3 (gamma-aminobutyric acid type A receptor subunit gamma3): biochemical pActivity 4.77
- GABRP (gamma-aminobutyric acid type A receptor subunit pi): biochemical pActivity 4.77
- GABRQ (gamma-aminobutyric acid type A receptor subunit theta): biochemical pActivity 4.77
